Structure: ABalapapaa
Species: Caenorhabditis elegans
Database: Alliance of Genome Resources curated wild-type expression
Description: embryonic cell
Identifier: WBbt:0006090
Parent terms: is a apoptotic cell; is a embryonic cell

Genes expressed here (2):
- egl-18 (Putative transcription factor egl-18): (Nematoda Life Stage, in situ reporter) PMID:11532911
- elt-6 (Transcription factor elt-6): (Nematoda Life Stage, in situ reporter) PMID:11532911
